# NAD+ nucleosidase activity, cyclic ADP-ribose generating

Organism: Homo sapiens
Source: Gene Ontology annotations
Aspect: molecular function
Evidence codes: EXP inferred from experiment; IBA biological aspect of ancestor; IDA direct assay; IEA electronic annotation; TAS traceable author statement

Catalysis of the reaction: NAD+ + H2O = ADP-D-ribose + nicotinamide + H+, in a two step reaction: first an ADP-ribosyl cyclase reaction to synthesise cyclic ADP-ribose, followed by a cyclic ADP-ribose hydrolase reaction to generate (linear) ADP-ribose.

Genes annotated directly (3):
- SARM1 (sterile alpha and TIR motif containing 1): enables, IDA PMID:28334607; IDA PMID:31128467; IEA
- BST1 (bone marrow stromal cell antigen 1): enables, IDA PMID:11866528; IDA PMID:7805847; IEA; IBA
- CD38 (CD38 molecule): enables, EXP PMID:7961800; EXP PMID:8253715; TAS; IEA; 1 more

Genes annotated directly: enables, IEA (8):
- IL18R1 (interleukin 18 receptor 1)
- IL18RAP (interleukin 18 receptor accessory protein)
- IL1R1 (interleukin 1 receptor type 1)
- IL1RAP (interleukin 1 receptor accessory protein)
- IL1RAPL1 (interleukin 1 receptor accessory protein like 1)
- IL1RAPL2 (interleukin 1 receptor accessory protein like 2)
- IL33R (interleukin 33 receptor)
- IL36R (interleukin 36 receptor)

Identifier: GO:0061809
Synonyms: ADP-ribosyl cyclase/cyclic ADP-ribose hydrolase
Parent terms: is a hydrolase activity, hydrolyzing N-glycosyl compounds
